GO term: cell migration involved in coronary vasculogenesis
Species: Homo sapiens
Database: Gene Ontology annotations
Description: The orderly movement of a cell from one site to another that will contribute to the differentiation of an endothelial cell that will form the blood vessels of the heart.
Identifier: GO:0060980
Parent terms: is a cell migration involved in vasculogenesis; is a cell migration involved in heart development; part of vasculogenesis involved in coronary vascular morphogenesis
Aspect: biological process
Evidence codes: IDA direct assay; TAS traceable author statement

Genes annotated directly (2):
- MIR1-1 (microRNA 1-1): involved in, IDA (results in movement of cardiac muscle myoblast) PMID:23625462
- TBX5 (T-box transcription factor 5): involved in, TAS PMID:20299672
